GO term: glutaminase activity
Species: Mus musculus
Database: Gene Ontology annotations
Description: Catalysis of the reaction: L-glutamine + H2O = L-glutamate + NH4+.
Identifier: GO:0004359
Parent terms: is a hydrolase activity, acting on carbon-nitrogen (but not peptide) bonds, in linear amides
Aspect: molecular function
Evidence codes: EXP inferred from experiment; IBA biological aspect of ancestor; IDA direct assay; IEA electronic annotation; IMP mutant phenotype; ISO sequence orthology; ISS sequence or structural similarity

Genes annotated directly (6):
- Asns (asparagine synthetase): enables, IEA
- Nadsyn1 (NAD synthetase 1): enables, IEA
- Gls2 (glutaminase 2 (liver, mitochondrial)): enables, EXP PMID:22228304; IEA; IBA
- Qrsl1 (glutaminyl-tRNA synthase (glutamine-hydrolyzing)-like 1): enables, IEA
- Gls (glutaminase): enables, IMP PMID:16641247; IMP (part of L-glutamine catabolic process) PMID:16641247; IMP PMID:22225880; IDA PMID:22228304; 7 more
- Cad (carbamoyl-phosphate synthetase 2, aspartate transcarbamylase, and dihydroorotase): enables, IEA; ISS
